geranylfarnesyl diphosphate synthase activity
Arabidopsis thaliana, Gene Ontology annotations

Catalysis of the reaction: (2E,6E,10E)-geranylgeranyl diphosphate + isopentenyl diphosphate = (2E,6E,10E,14E)-geranylfarnesyl diphosphate + diphosphate.

Identifier: GO:0044687
Synonyms: FGPP synthase activity
Parent terms: is a prenyl diphosphate synthase activity
Aspect: molecular function
Evidence codes: IDA direct assay

Genes annotated directly (4):
- AT3G14530 (Terpenoid synthases superfamily protein): enables, IDA PMID:26505977
- AT3G29430 (Terpenoid synthases superfamily protein): enables, IDA PMID:26505977
- AT3G32040 (Terpenoid synthases superfamily protein): enables, IDA PMID:26505977
- GGPS3 (geranylgeranyl pyrophosphate synthase 3): enables, IDA PMID:26505977
